# developmental and epileptic encephalopathy 28

Organism: Saccharomyces cerevisiae S288C
Source: Alliance of Genome Resources disease annotations
Evidence codes: IEA electronic annotation

A developmental and epileptic encephalopathy characterized by onset in the first months of life of refractory seizures, severe axial hypotonia, and profoundly impaired psychomotor development that has material basis in homozygous or compound heterozygous mutation in the WWOX gene on chromosome 16q23.

Associated genes (1):
- ENV9 (Env9p): implicated via orthology, IEA based on WWOX (Hsa)

Identifier: DOID:0080452
Synonyms: DEE28; early infantile epileptic encephalopathy 28; EIEE28
Parent terms: is a early infantile epileptic encephalopathy; is a autosomal recessive disease; is a developmental and epileptic encephalopathy
